chondrocyte proliferation
Danio rerio, FishEnrichr library Phenotype GeneRIF

Set type: genes linked to the term through PubMed papers that mention both

Genes (16):
loxl3b, wnt9a, tgfb3, ihha, ptk2ab, hcfc1a, 192346, panx3, fzd7a, mmachc, wls, wnt5b, hcfc1b, gpc4, frzb, barx1
